Organism: Gallus gallus
Source: Gene Ontology annotations
Aspect: cellular component
Evidence codes: IBA biological aspect of ancestor; IEA electronic annotation

Genes annotated directly (4):
- DMD (dystrophin): located in, IEA
- FERMT3 (FERM domain containing kindlin 3): is active in, IBA
- PGM5 (phosphoglucomutase 5): is active in, IBA | located in, IEA
- SORBS1 (sorbin and SH3 domain containing 1): is active in, IBA

Further genes annotated to more specific terms (135):
- GAK (cyclin G associated kinase)
- ITGA6 (integrin subunit alpha 6)
- DIXDC1 (DIX domain containing 1)
- GIT1 (G protein-coupled receptor kinase interacting ArfGAP 1)
- ITGB6 (integrin subunit beta 6)
- PEAK1 (pseudopodium enriched atypical kinase 1)
- LOC107050955 (plectin-like)
- PTK2B (protein tyrosine kinase 2 beta)
- PXN (paxillin)
- BLOC1S6 (biogenesis of lysosomal organelles complex 1 subunit 6)
- ITGBL1 (integrin subunit beta like 1)
- LOC107049666 (integrin beta-7-like)
- ACTN2 (actinin alpha 2)
- PTK2 (protein tyrosine kinase 2)
- SYNE2 (spectrin repeat containing nuclear envelope protein 2)
- PACSIN2 (protein kinase C and casein kinase substrate in neurons 2)
- COL17A1 (collagen type XVII alpha 1 chain)
- RSU1 (Ras suppressor protein 1)
- ITGA2 (integrin subunit alpha 2)
- CSRP1 (cysteine and glycine rich protein 1)
- LIMA1 (LIM domain and actin binding 1)
- PHLDB2 (pleckstrin homology like domain family B member 2)
- A0A8V0ZI40
- CPNE3 (copine 3)
- SORBS2 (sorbin and SH3 domain containing 2)
- PARVB (parvin beta)
- PARVA (parvin alpha)
- CAV1 (caveolin 1)
- LPXN (leupaxin)
- NRAP (nebulin-related anchoring protein)
- PRAG1 (PEAK1 related, kinase-activating pseudokinase 1)
- ARHGAP24 (Rho GTPase activating protein 24)
- FHL2 (four and a half LIM domains 2)
- TNS1 (tensin 1)
- PALLD (palladin, cytoskeletal associated protein)
- NUDT16L1 (nudix hydrolase 16 like 1)
- WASF1 (WAS protein family member 1)
- BCAR1 (BCAR1 scaffold protein, Cas family member)
- ASAP3 (ArfGAP with SH3 domain, ankyrin repeat and PH domain 3)
- TES (testin LIM domain protein)
- SRC (SRC proto-oncogene, non-receptor tyrosine kinase)
- TEK (TEK receptor tyrosine kinase)
- LPP (LIM domain containing preferred translocation partner in lipoma)
- PDPK1 (3-phosphoinositide dependent protein kinase 1)
- NOX4 (NADPH oxidase 4)
- FAM107A (family with sequence similarity 107 member A)
- ITGB1 (integrin subunit beta 1)
- SLC9A5 (solute carrier family 9 member A5)
- CAV2 (caveolin 2)
- ITGAV (integrin subunit alpha V)
- XIRP1 (xin actin binding repeat containing 1)
- GSN (gelsolin)
- CTTN (cortactin)
- PPFIA1 (PTPRF interacting protein alpha 1)
- PARVG (parvin gamma)
- DLC1 (DLC1 Rho GTPase activating protein)
- ITGB5 (integrin subunit beta 5)
- ACTB (actin, beta)
- A0A8V0ZTF3
- EPB41L5 (erythrocyte membrane protein band 4.1 like 5)
- WIPF3 (WAS/WASL interacting protein family member 3)
- ITGB2 (integrin subunit beta 2)
- TNS4 (tensin 4)
- ENAH (ENAH actin regulator)
- LIMS2 (LIM zinc finger domain containing 2)
- BCAR3 (BCAR3 adaptor protein, NSP family member)
- TNS3 (tensin 3)
- FLRT3 (fibronectin leucine rich transmembrane protein 3)
- SLC6A4 (solute carrier family 6 member 4)
- ZYX (zyxin)
- MYH9 (myosin, heavy chain 9, non-muscle)
- LIMD1 (LIM domains containing 1)
- TLN1 (talin 1)
- FOCAD (focadhesin)
- VCL (vinculin)
- DAG1 (dystroglycan 1)
- MAPRE1 (microtubule associated protein RP/EB family member 1)
- CPNE1 (copine 1)
- ILK (integrin linked kinase)
- ARHGAP26 (Rho GTPase activating protein 26)
- RHOU (ras homolog family member U)
- CASS4 (Cas scaffolding protein family member 4)
- AIF1L (allograft inflammatory factor 1 like)
- ERBIN (erbb2 interacting protein)
- CAV3 (caveolin 3)
- LASP1 (LIM and SH3 protein 1)
- THSD1 (thrombospondin type 1 domain containing 1)
- VASP (vasodilator-stimulated phosphoprotein)
- SH3KBP1 (SH3 domain containing kinase binding protein 1)
- EPHA2 (EPH receptor A2)
- A0A8V0YKL7
- ITGA2B (integrin subunit alpha 2b)
- ARPC2 (actin related protein 2/3 complex subunit 2)
- NEXN (nexilin F-actin binding protein)
- FES (FES proto-oncogene, tyrosine kinase)
- LOC121109863 (microtubule-actin cross-linking factor 1-like)
- FERMT1 (fermitin family member 1)
- CORO2B (coronin 2B)
- FERMT2 (fermitin family member 2)
- FBLIM1 (filamin binding LIM protein 1)
- PTPRC (protein tyrosine phosphatase, receptor type C)
- ITGB4 (integrin subunit beta 4)
- MAP2K1 (mitogen-activated protein kinase kinase 1)
- DST (dystonin)
- FLRT1 (fibronectin leucine rich transmembrane protein 1)
- ADAM17 (ADAM metallopeptidase domain 17)
- TLN2 (talin 2)
- ITGA1 (integrin subunit alpha 1)
- PIK3R2 (phosphoinositide-3-kinase regulatory subunit 2)
- MTSS1L (MTSS1L, I-BAR domain containing)
- NRP1 (neuropilin 1)
- PDLIM3 (PDZ and LIM domain 3)
- FLII (FLII, actin remodeling protein)
- EZR (ezrin)
- RDX (radixin)
- LIMS1 (LIM zinc finger domain containing 1)
- HCK (HCK proto-oncogene, Src family tyrosine kinase)
- A0A8V0ZA37
- A0A1L1RJB9
- TNS2 (tensin 2)
- ITGA11 (integrin subunit alpha 11)
- FLRT2 (fibronectin leucine rich transmembrane protein 2)
- NEDD9 (neural precursor cell expressed, developmentally down-regulated 9)
- GRB7 (growth factor receptor bound protein 7)
- SMPX (small muscle protein X)
- MSN (moesin)
- A0A8V0XYT9
- HMCN1 (hemicentin 1)
- ACTG1 (actin gamma 1)
- SDC4 (syndecan 4)
- PTPRA (protein tyrosine phosphatase, receptor type A)
- ITGB3 (integrin subunit beta 3)
- ACTG1L (actin gamma 1 like)
- ACTN1 (actinin, alpha 1)
- MAP2K2 (mitogen-activated protein kinase kinase 2)

GO term: cell-substrate junction
A cell junction that forms a connection between a cell and the extracellular matrix.
Identifier: GO:0030055
Synonyms: cell-matrix junction
Parent terms: is a anchoring junction
Child terms with annotated genes: focal adhesion (130); muscle tendon junction (4); hemidesmosome (6)
